Set: Cellular Response to Acid Chemical (GO:0071229)
Species: Homo sapiens
Database: Enrichr library GO Biological Process 2026
Set type: genes annotated to a Gene Ontology biological process
Resource: http://www.geneontology.org/

Genes (37):
ATP6AP1, ATP6V0C, ATP6V0D1, ATP6V1A, ATP6V1D, ATP6V1E1, CAPN2, CPEB1, CPEB3, CPEB4, CUL3, GLRA1, GLRA2, IPO5, KLF2, KLHL22, LAMTOR1, LAMTOR2, LAMTOR3, LAMTOR4, LAMTOR5, LARS1, MTOR, NEURL1, NSMF,
RBX1, RPTOR, RRAGA, RRAGB, RRAGC, RRAGD, SESN2, SH3BP4, SLC38A9, SPAAR, VEGFA, XBP1
